# hsa-miR-4421

Organism: Homo sapiens
Source: DIANA-TarBase v9

Targets supported by PAR-CLIP (49):
- ACTN4 (actinin alpha 4)
- ARCN1 (archain 1 coat protein complex I subunit delta)
- ARPP19 (cAMP regulated phosphoprotein 19)
- BCL11A (BCL11 transcription factor A)
- BLCAP (BLCAP apoptosis inducing factor)
- C5orf24 (chromosome 5 open reading frame 24)
- CACUL1 (CDK2 associated cullin domain 1)
- CAMSAP2 (calmodulin regulated spectrin associated protein family member 2)
- CCNB1 (cyclin B1)
- CEP63 (centrosomal protein 63)
- CHD8 (chromodomain helicase DNA binding protein 8)
- CLTC (clathrin heavy chain)
- CNOT11 (CCR4-NOT transcription complex subunit 11)
- COPS2 (COP9 signalosome subunit 2)
- CXCR4 (C-X-C motif chemokine receptor 4)
- EIF3D (eukaryotic translation initiation factor 3 subunit D)
- ELAVL1 (ELAV like RNA binding protein 1)
- ELK3 (ETS transcription factor ELK3)
- GRHL1 (grainyhead like transcription factor 1)
- HACD3 (3-hydroxyacyl-CoA dehydratase 3)
- HMGXB4 (HMG-box containing 4)
- KDM3B (lysine demethylase 3B)
- KIN (Kin17 DNA and RNA binding protein)
- MARCHF9 (membrane associated ring-CH-type finger 9)
- MED8 (mediator complex subunit 8)
- MKI67 (marker of proliferation Ki-67)
- MTDH (metadherin)
- MTHFD1L (methylenetetrahydrofolate dehydrogenase (NADP+ dependent) 1 like)
- MXD1 (MAX dimerization protein 1)
- PAFAH1B1 (platelet activating factor acetylhydrolase 1b regulatory subunit 1)
- PELI1 (pellino E3 ubiquitin protein ligase 1)
- PGM2 (phosphoglucomutase 2)
- PIKFYVE (phosphoinositide kinase, FYVE-type zinc finger containing)
- PRKAG1 (protein kinase AMP-activated non-catalytic subunit gamma 1)
- RBBP6 (RB binding protein 6, ubiquitin ligase)
- REST (RE1 silencing transcription factor)
- RNF168 (ring finger protein 168)
- RRAS2 (RAS related 2)
- SCAP (SREBF chaperone)
- SECISBP2L (SECIS binding protein 2 like)
- SETD7 (SET domain containing 7, histone lysine methyltransferase)
- SPRED2 (sprouty related EVH1 domain containing 2)
- TNRC6B (trinucleotide repeat containing adaptor 6B)
- TOGARAM1 (TOG array regulator of axonemal microtubules 1)
- UBQLN1 (ubiquilin 1)
- UBTD2 (ubiquitin domain containing 2)
- WDR36 (WD repeat domain 36)
- YWHAQ (tyrosine 3-monooxygenase/tryptophan 5-monooxygenase activation protein theta)
- ZNF525 (zinc finger protein 525)
